Relations of Homo sapiens CAB39L in curated interaction databases, through Pathway Commons

CAB39L interacts with ACOT7 (IntAct/BioGRID) [PMID 26186194, 28514442, 33961781]; BCKDK (IntAct/BioGRID) [PMID 17353931]; BCL7B (BioGRID) [PMID 33961781]; BTF3L4 (BioGRID) [PMID 33961781]; CAB39 (IntAct/BioGRID) [PMID 26186194, 28514442, 33961781]; CCNL2 (BioGRID) [PMID 33961781]; CFTR (IntAct) [PMID 35156780]; CHMP1A (BioGRID) [PMID 33961781]; DCXR (BioGRID) [PMID 26344197]; ELMO3 (BioGRID) [PMID 33961781]; EPB41L1 (BioGRID) [PMID 33961781]; FAS (BioGRID) [PMID 33961781]; FYN (BioGRID) [PMID 33961781]; GBP1 (BioGRID) [PMID 33961781]; HNRNPL (BioGRID) [PMID 28611215]; LIN7C (BioGRID) [PMID 33961781]; MAGOHB (BioGRID) [PMID 33961781]; METTL15 (BioGRID) [PMID 33961781]; MLH1 (IntAct/BioGRID) [PMID 20706999]; MX1 (IntAct/BioGRID) [PMID 25416956]; PAF1 (IntAct/BioGRID) [PMID 24981860]; PLCB3 (BioGRID) [PMID 33961781]; PUS7 (BioGRID) [PMID 33961781]; RAP1B (BioGRID) [PMID 33961781]; SCML2 (IntAct/BioGRID) [PMID 32296183].
CAB39L interacts with SPRED1 (IntAct) [PMID 32814053]; SRPK1 (IntAct) [PMID 23602568]; STK11 (IntAct/BioGRID) [PMID 20562859, 26186194, 28514442, 33961781]; STRADA (IntAct/BioGRID) [PMID 26186194, 28514442, 33961781].
CAB39L is in a complex with STK11 (IntAct) [PMID 14681455, 19892943]; STRADA (IntAct) [PMID 14681455, 19892943]; STRADB (IntAct) [PMID 14681455, 19892943].